Macrophage, Thoracic aorta
Mus musculus, CellMarker 2.0

Cell Ontology: CL:0000235
Papers: Chronic mTOR activation induces a degradative smooth muscle cell phenotype. The Journal of clinical investigation 2020 (PMID 32039915)
Tissue: Thoracic aorta
Condition: normal

Marker genes (4):
- Itgam (integrin alpha M): experiment (PMID 32039915)
- Ptprc (protein tyrosine phosphatase receptor type C): experiment (PMID 32039915)
- Cd68 (CD68 antigen): experiment (PMID 32039915)
- Adgre1 (adhesion G protein-coupled receptor E1): reported as F4/80; experiment (PMID 32039915)
